Organism: Homo sapiens
Source: miEAA, NPInter mature

microRNAs (21):
- hsa-miR-103a-2-5p
- hsa-miR-181d-5p
- hsa-miR-185-3p
- hsa-miR-205-3p
- hsa-miR-218-1-3p
- hsa-miR-219a-2-3p
- hsa-miR-30a-3p
- hsa-miR-30d-3p
- hsa-miR-30e-3p
- hsa-miR-3116
- hsa-miR-3143
- hsa-miR-3163
- hsa-miR-369-3p
- hsa-miR-374a-3p
- hsa-miR-374b-3p
- hsa-miR-382-3p
- hsa-miR-4257
- hsa-miR-4299
- hsa-miR-499a-3p
- hsa-miR-655-3p
- hsa-miR-7-2-3p

microRNA set: ZFYVE20
